Relations of Homo sapiens NOCT in curated interaction databases, through Pathway Commons

NOCT interacts with C1QB (IntAct/BioGRID) [PMID 28514442]; CD79A (IntAct/BioGRID) [PMID 28514442, 33961781]; CHRM3 (IntAct/BioGRID) [PMID 28514442, 33961781]; CMKLR1 (BioGRID) [PMID 33961781]; CRTAC1 (IntAct/BioGRID) [PMID 28514442]; CSTL1 (BioGRID) [PMID 33961781]; DBT (IntAct/BioGRID) [PMID 28514442, 33961781]; DKKL1 (IntAct/BioGRID) [PMID 28514442]; DNAJA2 (BioGRID) [PMID 33961781]; DNAJB5 (IntAct/BioGRID) [PMID 23414517]; DTWD2 (IntAct/BioGRID) [PMID 28514442]; DUSP14 (BioGRID) [PMID 33961781]; ETNK1 (IntAct/BioGRID) [PMID 28514442]; FAF2 (BioGRID) [PMID 26186194]; FAM174A (IntAct/BioGRID) [PMID 28514442, 33961781]; FCGR3A (BioGRID) [PMID 33961781]; GPIHBP1 (BioGRID) [PMID 33961781]; GPR182 (BioGRID) [PMID 33961781]; GPR45 (BioGRID) [PMID 33961781]; HAVCR2 (IntAct/BioGRID) [PMID 28514442]; HCST (BioGRID) [PMID 33961781]; HSD17B1 (BioGRID) [PMID 33961781]; IL13RA2 (IntAct/BioGRID) [PMID 28514442, 33961781]; IVNS1ABP (IntAct/BioGRID) [PMID 28514442, 33961781]; LAMP3 (BioGRID) [PMID 33961781].
NOCT interacts with LRP1 (IntAct/BioGRID) [PMID 28514442, 33961781]; LRRTM1 (IntAct/BioGRID) [PMID 28514442, 33961781]; MAP2K2 (IntAct/BioGRID) [PMID 28514442]; MFAP5 (BioGRID) [PMID 33961781]; MGARP (BioGRID) [PMID 33961781]; MYO18A (IntAct/BioGRID) [PMID 26496610]; NME6 (IntAct/BioGRID) [PMID 28514442]; NPY2R (IntAct/BioGRID) [PMID 28514442, 33961781]; NUP210 (IntAct/BioGRID) [PMID 28514442, 33961781]; P2RY10 (BioGRID) [PMID 33961781]; PDCD1 (IntAct/BioGRID) [PMID 28514442, 33961781]; PINX1 (IntAct/BioGRID) [PMID 28514442, 33961781]; PLAUR (IntAct/BioGRID) [PMID 26186194, 28514442]; PMEL (IntAct/BioGRID) [PMID 28514442, 33961781]; PTH2R (BioGRID) [PMID 33961781]; RAB8B (IntAct/BioGRID) [PMID 28514442, 33961781]; RNF133 (BioGRID) [PMID 33961781]; SLC22A16 (IntAct/BioGRID) [PMID 28514442]; SV2A (BioGRID) [PMID 33961781]; TACR3 (BioGRID) [PMID 33961781]; TMEM9 (BioGRID) [PMID 33961781]; TRMT1 (IntAct/BioGRID) [PMID 28514442]; UNC119 (IntAct/BioGRID) [PMID 28514442, 33961781].